Organism: Homo sapiens
Source: Harmonizome dataset DISEASES Text-mining Gene-Disease Association Evidence Scores 2025 (part 2 of 2)
Set type: disease
Association: gene-disease associations from automated text-mining of biomedical literature
Measurement: association by text-mining

Genes, continued:
CACNA1E, PPARGC1B, NFATC4, HNRNPD, PF4, TIMP3, CACNA1G, PSMD11, RAB5B, FAF2, MSI1, SELPLG, FCER1G, PFN4, EGR2, CBL, SRSF3, FFAR3, CCR1, NOTCH4, CTSG, CEL, THOP1, RBX1, GTPBP1,
SOX9, FGF1, CASR, TCN1, NDUFAF6, CPT2, CCL7, SLC8A3, DHFR, OXCT1, PLCB1, SIRPA, SRRT, PM20D1, SLC16A7, IFNAR2, OAS1, LRP12, MAPKAPK2, VTI1B, RAC2, CRMP1, PLD1, MAP3K13, MCIDAS,
NDEL1, CCL22, F8A2, GZMB, PCDH11X, BCL2L2, GMNC, GNE, SYNE1, ENDOG, RORB, DDAH1, RIT2, HNF4A, SUCLG2, AARS1, PRKAR1B, WAS, CASP4, CHMP4A, FBN2, CYP7A1, NMNAT3, APOC4, TPK1,
TET2, SLC25A14, BST2, MCCC1, NEIL1, CCL8, ATXN7L1, EIF2B2, LIPC, GABRB2, MYOD1, TGM6, ABCA2, TTC3, IFIT3, POU3F1, DRD5, PEBP1, SV2B, SVIP, PTGES, CDK4, FAM47E-STBD1, VCAN, HLA-B,
SLC23A2, FABP5, GLS2, PILRB, TUBA1B, EPG5, NEDD4L, NOD2, CFD, COPS5, ABCC1, BMP7, UBQLNL, CEBPA, NF1, SERPINB3, ATL3, STAG1, GPR3, MCL1, GABRB3, TAF4, DNAJB2, DOP1B, NOX5,
TBC1D15, CSPG4, GDF1, PRF1, LY86, KLK1, CHMP7, BECN2, PIN1, SERPINC1, NOVA2, ACSS2, IST1, MT2A, TRIM21, CTTN, RAB2A, HCLS1, MICU1, PITX2, PRSS36, PTGER4, OMP, ATXN7L2, GATA2,
FGB, LMNB2, PSPC1, NDUFA1, RPLP0, TLR8, RNF19A, NRBF2, SYNPR, SPRED1, SLCO1A2, NOX3, MMP8, SUMF1, SELENOP, ELP3, AGPS, FAM47E, CYP7B1, SOX3, ENTPD1, RARB, ACLY, CHRM3, KPNB1,
TNNI3, FKBP8, EDNRB, OMG, SETD1A, SLC39A14, STAU1, SRY, MDK, MRPL58, CD27, TLCD3B, B3GAT1, ALPG, PCSK1, PLA2G10, NBEAL1, TCF7L2, EMX1, VPS26B, GJB1, TRPC3, HOMER3, BCL2L13, NFATC2,
OTX2, MYOCD, ITM2C, COL18A1, IFIH1, ETFA, DDIT4, PPP1R15A, TRIM65, CSN3, SLC1A7, PSMD14, RAD51B, HSPE1, RPS6KA3, SLC2A12, ABCG4, CLSTN3, HLA-DQA2, ESRRA, DSG2, CDK6, NAPEPLD, BANF1, UBE2S,
TACR1, NEUROD2, DR1, NPAS3, PGRMC1, TSC1, LMBRD1, AKT3, EIF2B1, PCBP2, USP8, LBR, GFRA1, CD46, NUTF2, MSRA, EZH2, ADAMTS4, PGF, NCDN, TSPOAP1, CPEB3, RAB6A, KCNN3, CSE1L,
SIGLEC1, AKAP5, XRN1, SOCS1, RPS25, ICAM5, DHX36, TUBB6, SLPI, CHMP5, PTGES3, RAD23A, CSNK1E, COX10, MAN2C1, ADCY5, NEDD8, ERCC1, RIMS2, CYP1A1, DDX5, TRPM4, DDAH2, AOC2, TNRC6A,
MMP7, EFEMP1, KIFAP3, SAG, SET, VKORC1, GNAO1, ASPA, PPME1, KLK15, VPS4B, SLC9A6, GRM8, DYRK3, INPPL1, GJD2, DAG1, DAGLA, NEUROG1, HS3ST5, PLXNA4, CSMD1, PDE6B, APOBEC3G, CHCHD6,
TRADD, YKT6, RPL32, CLDN3, PPP1CC, PPID, RAI2, SRSF7, STK39, NOTCH2, KLK8, COXFA4, PGAM5, U2AF2, WNT5A, SP6, RAC1, AFM, CISH, ACTC1, FGFR1, NR1H2, EIF2AK1, NFIA, HAGH,
UGT8, CHRM5, ARNT, DVL1, DBR1, MX1, TMTC1, APEH, MMP14, GABRA2, DNMT3L, VASP, NEGR1, VAPA, PTK2, PLEC, S1PR1, IDS, TUBA1C, SLC3A2, MRS2, FFAR1, PCP4, MICU2, CHD7,
CACNG2, RAB38, TAAR6, TERF1, ALCAM, PTGER3, NUP50, TOLLIP, VEGFD, NUP107, FGG, IL11, CLSTN2, ATP5IF1, SOST, CSNK2A2, DEPTOR, MOB3B, SRPK2, UBN1, PTPN11, XRCC5, GADD45A, CACFD1, PPP1CB,
HNRNPL, CLTCL1, AGO1, EZR, CUX1, MMACHC, UBE2A, GPR35, SLC17A8, LMTK2, NDUFB3, GBP2, TRAT1, ENPP2, ARF1, MYO5A, BEAN1, SIAH1, CRHR2, CCL21, STX7, LOC112694756, ZFYVE27, NDUFA5, SLC16A2,
ADAMTS3, FPR1, ELOVL7, PGR, ATF5, TAOK1, UNG, MSMB, SLC8A1, FRMD6, LIPE, NUCB1, CDKL5, TLR5, CYFIP1, STAT6, BCR, SLC9A1, SUMO3, ETS2, TOMM7, LAG3, NSFL1C, MYOT, PCSK7,
KCNK3, MPP2, TRIM67, ATP5PD, PPIB, CLNK, OPRD1, HGS, EIF4B, VIPR2, GAK, ADAMTS7, CPE, SEZ6, ADCY10, OGT, STX4, ANKZF1, SNRPA, EOMES, CBR1, NCS1, RAD23B, AP3B2, EPOR,
BMP2, GABRA5, BTRC, PLTP, S100A12, CTNNA3, PRSS50, UNC45B, CAMP, PLAUR, FEN1, CYP27B1, CCDC62, SPART, GGA1, SRSF11, SPPL2C, RPL13A, NCOR1, PMF1-BGLAP, NDUFS5, RABEP1, AIMP2, PUM2, WASF1,
SDCBP2, TNFRSF11A, PTPRZ1, GABRQ, DCP1A, IFIT1, C1QL1, PMAIP1, SDC1, NDUFV2, VPS28, CXCL5, CIDEB, CHEK2, CTSK, GABRB1, AHCY, EPS15, LILRB2, NEIL2, SNX17, PDE9A, STAT5B, TBXA2R, GRAP2,
SESN2, LRG1, OSBP, FKBP2, EFNB3, IGFBP7, SLC25A3, BAD, HSPB6, TBKBP1, ZFHX3, PGK2, CLPTM1, COX5A, ITGB3, H1-1, TOMM5, S100A9, TGFB3, COX7C, GPC1, STAT5A, CD82, NEMF, SHARPIN,
AOC3, FSTL3, RBM3, CCL1, DDN, HDC, RDX, CAPN3, PDXP, LYPD4, GNS, KCNN4, AHSA1, PIGP, EFNB1, CERT1, DLGAP1, ATP2A2, CDKN1B, PAEP, RBM14, NDUFV1, CLDN12, PAH, AQP1,
SNX3, SCG3, KLF2, MAFB, RXRA, TGFBR2, HTR5A, FOXC1, VPS13D, DLL1, SMG1, NDUFA9, PRKCE, RING1, PDPK1, KARS1, MSRB3, PRDX5, OTUD4, ZNF77, PDHA1, APLNR, CLCN1, FABP4, HNF1A,
HCST, LIM2, CARD16, SATB2, NR2E1, TUB, CD320, NUMBL, CAV2, TNKS, GHSR, CCN2, GJC2, PDPN, CAMK2D, TYK2, VPS37A, PNPLA6, VDAC3, HLA-A, STAB1, HRK, NUP205, WASHC4, PPP3CC,
DACT3, SLC16A3, ADAMTS1, KIF5B, ELP1, SLC29A4, MGRN1, BRAF, ARHGAP32, SEL1L, NDUFA2, PON3, ATP5PF, HSD11B1, GDAP1, RCC1, TGM1, EN1, GPLD1, SLC41A1, DYSF, HCAR1, VIPR1, IL2RA, SCN5A,
SYBU, PLCG1, COBL, BAG5, NAE1, TRPM8, PI16, MRPL38, SLC6A12, EID1, KCNQ1, BAIAP2, KCTD2, ASMT, KCND3, HSD11B2, NTNG2, BRCA2, TUBB2B, ALDOC, ASPG, TNFRSF19, METTL3, CDH13, EDN3,
DLX2, ITLN1, P2RY2, ACP5, EIF5, NOS1AP, TRIP4, ESCO2, CYP24A1, CTLA4, DOC2A, SLC44A1, EFNA3, NT5C1A, CLK1, HBS1L, HOMER2, FAM171A2, FDFT1, KRAS, BCKDK, HEPACAM, PDE1B, MYB, NTN5,
COX6A1, LYVE1, CPT1A, ACTG1, NDUFS1, FASTKD2, ASTN2, LRRK1, HDAC5, AKT1S1, STAT2, COX5B, LSM4, SRRM4, BBC3, UBE2E3, PDK4, CUX2, CRBN, GSDMA, CTSE, AFF2, SGPL1, PPAN-P2RY11, FNBP1L,
ADH1B, ODC1, THAP1, SMAD4, HBA2, FKBP6, DLGAP2, NUP153, SEZ6L2, PLXNA1, TRPV2, DHX58, XRCC1, UBE2L3, FADS2, PIEZO1, RBFOX2, CTNNA2, BSN, SLC16A4, CXCL16, SIM2, POLG2, GPC4, TRAK2,
DHX9, FOXO6, FRMD4A, DHFR2, HLA-DQA1, ESCO1, VAC14, HRAS, DEGS1, RGN, CTNND2, COG3, NFATC3, ELOVL2, TAGLN, NUCKS1, USP6NL, ADH5, KCNJ8, DHCR7, FKBP1C, DAOA, HTATIP2, CYP2A6, ADRM1,
ORAI1, HS3ST6, SLC7A5, TNIP1, EIF2B4, CCDC127, BASP1, CHL1, ARL5B, CDK9, TK2, RBP4, TBC1D5, PTX3, POLR2A, TDG, HDAC8, RAB8B, SURF1, TNFSF12, ATP5PB, GADD45B, P2RX1, IGFBP5, UBE2N,
FOLR1, TIGAR, SLIT3, GNLY, CYP3A5, ADGRL3, PRKD1, DFFA, G3BP2, SUV39H1, IL1R2, CCNA1, NFKB2, ALOX5AP, EPAS1, RPSA, TACR2, NECTIN1, SLC5A3, NCK2, CFLAR, ADD3, PSMB9, SCD5, CCL13,
WDR45B, OSBPL5, NDRG2, RUNX1, CADM2, MELTF, SIDT1, BSCL2, TENM4, ARHGDIA, ATP6AP1, SAMD12, C11orf58, NUMB, HCRTR2, TNK1, COL1A1, TET3, RPS6KA2, NFE2L1, DCN, LHX3, RAN, CCL19, ZFP36,
SLC22A8, LINGO2, RANBP17, NXPH1, SERPIND1, PNKP, EFNA1, TMEM106A, TRIM2, P2RX3, IGFBP1, KCNK13, STEAP3, PROM1, GPR39, SP100, SLC19A3, MYO6, EDC3, FUT2, ZNF598, TUBA8, PLXNA2, SEMA4D, MARK1,
SPTBN1, FBXO32, SLC30A10, PPEF1, GLIS3, SNX6, EIF2B3, MASP1, HNRNPA0, LYZ, CD209, S1PR3, HEBP2, RILPL1, IL4R, DLL4, RBM14-RBM4, ZFAND1, WASL, GYS1, NPPC, HRH4, PKNOX1, SLC17A5, NKX6-2,
CYP2C18, SEMA5A, AKT2, MPST, SRSF9, TMEM59, FFAR4, GPR158, EIF2A, HEY2, ITGA4, IL7R, GPC6, UCHL5, PFKFB3, LRRTM3, GZMM, SLC35A2, PPP6R3, CD22, MAP2K6, SLCO1B1, SENP3, PRKCH, TRAPPC6A,
SLC38A3, PSMB10, MMP13, GTPBP2, NEU1, WASHC1, CHRNA5, KCNN2, P2RX2, HDAC11, FEZF2, SMOX, PPP1R3C, BCAP31, IKBKE, GGT1, DLL3, RARS1, USP9X, TM2D3, CAV3, ATP2A1, PNOC, ATP6V1H, AMBP,
PGA5, RAB3C, MUSK, IFT74, CBLIF, TBX1, HAVCR1, TRPM3, SYT4, C11orf65, TCF15, RAD50, MAGI2, ESAM, CLYBL, CCL23, PGAM1, UQCRFS1, AIFM1, AP5Z1, ARHGAP26, QKI, CNTN5, CACNB2, SH3PXD2A,
CCNB1, LMX1B, NCAPH2, GP6, NQO2, SCAP, BHLHE40, EFNA4, ADD1, TNFRSF10A, KCNIP1, TPM3, PQBP1, ATP2B2, WASHC3, STK32B, PPBP, CISD1, NUB1, PTRHD1, CADPS2, LTB4R, EIF1, PLXNB1, ADH1C,
PTAFR, SVEP1, NUP93, UGT1A6, BLMH, SMARCA4, DUSP6, SLC19A1, RET, ID3, ATP6V0A1, IPO5, SLC22A4, STX8, RRAGC, WARS1, JPT1, NPC1L1, IMPA1, KCNQ4, ATP6V1E1, GABPB1, TRAF3, ZNF804A, RAB13,
NUP54, NR0B2, ADD2, CCL18, FST, ZNF106, AP2M1, ITGAV, ALDH5A1, UPF2, CHMP1A, GPM6A, LMTK1, SLC1A5, CHMP4B, CHRNA3, STBD1, LHX6, CACNA1H, BTK, CNOT1, HK1, CYP17A1, HCK, HMGCS1,
UBE2D2, VAMP3, ZDHHC17, TRPC5, TSBP1, SCRN1, KIF1B, GRP, UGT1A4, MAPKAP1, RPS3, BGN, CIAO3, MARCHF6, TIMMDC1, LRP1B, SLC2A9, KIDINS220, QDPR, OTC, MSANTD4, EIF4H, LPAR1, TRIM5, CISD2,
SLC4A10, OSTN, GJB2, GPR141, PLIN2, CDK5RAP2, BCL3, SERPINI2, LRFN2, CYP11A1, KYAT3, BRD4, TMX2, UBR5, RNASEL, PLK1, WDTC1, AKAP1, ELOVL4, RRAGA, GCK, DLGAP3, CLPP, GEN1, GATA1,
PDXK, TF, PFKM, TIMP4, UBD, AP4M1, S100A8, S1PR2, SIM1, SPAG9, CLCN7, HBD, CRYL1, FRRS1L, SLC8A2, SNX14, TREX1, MTM1, UHRF1, VEGFB, STX3, NINJ2, MRTFA, TNFRSF10B, HUWE1,
USP7, DNAJC10, PIK3R1, PRKAA1, UCN, LEF1, GDI1, USP19, GSTO2, BMP6, CHD8, CHEK1, GIPC1, RARA, SDC3, TIAM1, AZGP1, SLC46A1, RNF213, USP13, TFE3, CYP2C8, RAG1, CXCR6, MAP3K11,
AOC1, FABP2, FDPS, SS18L1, OPHN1, MAP2K7, PMF1, RNH1, TMEM106C, TNFRSF25, MCAT, VPS39, GJA5, LIPG, INSRR, PTS, KCNJ11, TNIK, BTNL2, NNMT, PLK3, PTGER1, SEC13, FBXO2, PSMC3,
POU2F3, GNA12, COIL, SORD, GFRA2, MGP, NID1, SCT, TPCN2, SMOC2, AGL, TBC1D1, TMSB4X, GPBAR1, PML, PCBP1, NDUFV3, ACTA2, SLC25A37, RAB27B, CYP2R1, AP2A1, UQCRB, FLT4, APEX2,
HBA1, GATA3, ATP5PO, SEMA4F, ASAP2, RAB12, ATP6V1B2, VAMP4, TRIM11, ZPR1, RAG2, CYSLTR1, MAP2K3, NDUFS8, TOP1, ASPNAT, TREML4, ASIC2, PTCH1, MRI1, HSD17B4, PLAA, SSH1, BIRC2, KDM6A,
TRANK1, NKX2-2, PTPRQ, UGT1A10, PACRG, CCL15, FOLH1, SLC39A1, RTN2, NAAA, PRRT2, SIPA1L2, INPP1, DCTN2, SLITRK1, SIRPB1, SLC4A9, ALK, SLC22A1, CMKLR1, ACSL1, DPP7, BCL6, CST4, SLC13A5,
CDC5L, PTGDR, AZU1, STK32C, GPRIN3, ERLIN2, KLKB1, NNT, NOP53, BLVRB, DNAJB8, GDAP1L1, ATP8B4, SCARA5, FBF1, HTR1E, TAC3, NTNG1, DAXX, B3GALT4, YOD1, CLDN2, SRGAP3, GATA4, CACNG3,
PRODH, TBX21, SYNM, TRIM28, TRPM6, MMADHC, SMO, PDZD8, TRPC4, CD1A, ABCC4, ERI1, ARF3, BDKRB2, XCR1, PADI2, SLC39A12, RAP2B, NDUFS7, MIER1, STAM, S1PR5, ATP10B, HS3ST4, HLA-C,
PLS1, MMRN1, ERC1, NCOR2, UGT1A1, IRF5, COQ8A, POU3F3, SIL1, DDOST, CRK, PAX7, RANBP1, WDR12, NDE1, PSMD2, ADAMTS13, BIRC5, AAAS, HPCA, PPA2, CTCFL, GH2, DOCK3, MDH2,
ARMS2, NCOA4, PROK2, EXOSC1, DCDC2, MTDH, PTPRN2, C9, CHRNA1, FASTK, HNRNPH3, ENC1, ATG4D, NAB2, P2RY1, EIF4A3, DLX1, FADS1, ZSCAN21, ATP1B1, CNN2, CDKN3, CSNK1A1, COL25A1, GPSM2,
DOCK1, GOLGB1, SCGB1D4, NAPRT, SQLE, KIAA0319, RBM4, TRAP1, TNFSF13B, RAB3B, CLIC1, AFP, PTPRD, SIN3A, EEF1A2, GFM1, SH3RF3, KMT2A, UGT1A7, IFNGR1, SEZ6L, PFKP, APOA5, GNRHR, ATF2,
KHSRP, CCPG1, GLI1, RPL10A, CTBP2, MMP24, CORO1A, CASP5, DNM3, EDAR, SSBP1, KCNA5, FBN1, VPS36, NOTCH2NLB, COL6A1, NMRK1, DBI, HMGA1, CD276, CBLN1, GABRD, ARIH1, DYRK2, MTHFD1L,
SPOCK3, VAV1, ARPP21, SRPX2, SCN10A, AVPR1A, P2RY11, GRIK3, JAM3, NDUFB2, TFR2, CCT4, SEMA6D, TIMD4, TMEM163, GALP, UGT1A8, PDIA4, CD5, TXNRD2, HIPK2, HMGCS2, SNTA1, RNF31, EDEM1,
ACER2, OLFM1, MOV10, PYDC1, GLRX2, FLCN, SNX5, CD93, BICD2, CARM1, ACACA, FASN, IL6ST, NCALD, MTHFD1, C5, GFER, GPR18, ANGPTL4, VPS11, FKBP1B, XRCC4, PF4V1, LPP, CLEC5A,
TFF3, PDSS2, SLC47A1, VPS25, PRKRA, MGMT, SCG5, PRPH2, NUP88, GNAS, CD1D, BBOX1, DYNLL1, XPA, NOD1, PDE1A, AK5, SYT3, NAT8, COMMD3-BMI1, CDKN2B, RHOQ, RGS14, ETF1, ALDH1A1,
G6PC2, TKFC, BPTF, RAMP1, PACS1, SOX6, ILK, VMP1, SVOP, COL1A2, CACNG8, NEO1, IFIT2, STARD3, YAP1, ACTN1, CRHBP, USP18, TAAR5, PXN, NLRP2, DNASE1, CCT5, SRI, TGDS,
SNRPD2, CERS6, PDCD1, SYNGR1, GTPBP4, LRRC8B, SLC33A1, CMA1, ENTPD8, RHOB, JMJD6, NR4A3, STX5, EIF2D, BID, ANXA6, FLNB, SGCE, UCP3, TGOLN2, PTGIS, CDC7, SEPTIN3, SAFB, HK2,
PRSS3, ARHGAP27, LOC102723407, PGD, ADGRB1, PRR5, HMBS, PAWR, NCAM2, G6PC3, LVRN, CPSF6, RPS6KA5, TECPR2, ABHD6, INPP5A, COX6B1, NDUFAB1, NDUFB10, MICOS13, ZNF655, GRK5, CERS5, NUP160, LIG3,
LCP1, PNPLA2, ARTN, ADCY8, CLPB, SGMS2, SLC23A1, LRPPRC, TMBIM6, FOXP1, NAV2, TUBAL3, UBR1, CHRDL1, PRDM8, SP8, CORT, IL10RB, RASGRF1, ATP5F1D, SP7, CNTN4, RGMA, ZNF224, CYBRD1,
HEXB, MYOG, ZBTB21, UGT2B7, ARSL, INSC, FAF1, KIF1C, DIO2, TFPI, BMI1, PDE4C, SEPTIN11, LPCAT3, DHRS11, KHK, RAD51, AOX1, SCO2, JUND, CES1, CNTFR, PSPN, MYCBP2, FCGRT,
TUBB8, KIAA1586, SYVN1, YARS1, DENND4A, ADRA1B, EFS, APOOL, SYT13, RPL26, SRP54, LALBA, MANBA, RGPD2, HERPUD1, TUBB1, BCL7C, BHLHE22, MITF, NKX2-1, AQP7, CPEB4, ACTN3, SLC38A5, DDHD2,
APOL1, RGS1, TECPR1, ANXA7, SLC6A6, SLC25A12, VPS72, DIAPH1, DCAF17, GGH, CNDP2, HYI, RNASEH1, SRPK1, ENTPD3, SLC29A1, RNASE1, CEACAM5, SOS1, PRH2, B4GALNT2, RPL7, GORASP2, SNX2, NEU2,
MTCH2, MNDA, RGS2, LHX8, AMH, KCNIP4, KDM6B, GSTM2, SLC5A8, ATP13A1, BEST1, BDKRB1, HDGFL2, ERO1A, ID4, SLC7A1, SLC11A1, PDE2A, TNFRSF10C, PSMA7, ATP1A1, PDE3A, VTA1, NR1H3, CHODL,
ARL8B, DSTN, PSMD9, ATG4C, RILP, RPS15, ACSL5, SEPTIN7, CFI, PLA2G5, PPA1, DCP2, AMN, CBX8, PRDX4, ADCYAP1R1, SCARA3, TUBA3E, SEMA3G, CASK, NPY2R, UQCRQ, ADAM28, CAND1, SLC25A19,
GPR32, PRIMA1, DKK2, ATOH1, CA8, LSAMP, MYCN, ETV2, TERF2, TIRAP, EPHA2, RPS21, ACKR1, IL18BP, VPS18, MAMSTR, TIMM13, RNMT, IL33R, JAM2, TBC1D4, HAPLN2, EHMT1, IGBP1, LMF2,
CCL3L1, GNB3, HSD3B7, TRIL, MYH6, TAGLN3, RAF1, CELF3, THBS2, NAT9, TFB2M, DDB1, GKN1, PDK1, TREH, UCHL3, MAP4K4, SLIT2, RRAGD, ATP2B1, CPEB2, ERCC6, SLC4A4, PRKD3, SDC4,
EFNA2, DUSP12, STAM2, KCNG1, GTF2B, OSM, TRDMT1, KPNA2, UBAP2L, TLN1, ZAP70, PGC, PACSIN1, ABCB7, APOO, LIFR, CAPZA2, KDM5C, CUBN, IFITM1, PEMT, PLEKHG1, B4GALT6, CKAP4, KIF21B,
BIRC3, SCAMP5, ZDHHC21, IL10RA, RARRES2, SLC39A13, KRT76, COX17, CD300LB, CPT1C, PTPRS, CCS, SLC25A5, ATP5F1C, RABGEF1, OS9, ERC2, PRKAA2, DTNA, PRMT5, TMEM41B, PRDM7, DCD, TOM1L2, NPTN,
IL17F, OPCML, VPS16, PRH1, GP9, DNAJB4, M6PR, PLVAP, ZMPSTE24, CHRNA7, ALAD, MID1, PEX7, TUBA3D, XRN2, TAAR8, AQP9, TRAF2, SLC22A2, CCL24, FZD2, NIPSNAP1, HOXB8, NDUFB6, ATG4A,
F9, LYST, MMAA, SLC31A1, SMG7, CCRL2, DLK1, CFP, MCAM, XCL1, RNPS1, FEZ1, DDX17, SERPINB1, OXA1L, LIG4, PAOX, S100A1, KCNMB2, UGT1A9, DNAJC5B, PARP2, LAMA2, TSPAN2, LCN1,
IPO7, ETS1, TAAR9, WDFY1, SHKBP1, ATP1A4, RPL23A, PLEKHG4, RAB32, OPA3, CHRNA2, PRSS51, INSIG1, RPLP2, SLAMF1, HLA-DPA1, MS4A1, DDHD1, EPHA3, SCN9A, TMCC2, MAST4, EPB41, FIGN, FGGY,
AASDH, ABCD3, MICU3, IRF4, SAT1, PRUNE2, NAV3, CARNS1, CELSR2, PGBD1, BEND3, RIPK2, PPP1R14A, SCN3A, CIB1, NLRP12, DNAJC5G, SLC1A4, ICAM2, RPE65, SNX8, SLC22A17, SLC45A2, H2AZ1, KLK4,
RBCK1, TSN, TCP1, EXO1, CACNA1S, CERS4, SLC14A1, CACNA2D3, ABCD1, TLN2, GSX2, TACR3, CHMP1B, ABCE1, DAGLB, CXCR1, F10, DACT1, DFFB, SF1, RAB24, SLC2A13, PJA1, ACTA1, DDX3Y,
ADNP2, PDCD10, PADI4, PSMF1, ZBED11, GOSR2, SLC30A5, KTN1

Set: Dementia
An acquired organic mental disorder with loss of intellectual abilities of sufficient severity to interfere with social or occupational functioning. The dysfunction is multifaceted and involves memory, behavior, personality, judgment, attention, spatial relations, language, abstract thought, and other executive functions. The intellectual decline is usually progressive, and initially spares the level of consciousness. (Experimental Factor Ontology, EFO_0003862)
